4-anilinopyrimidine 8f
Homo sapiens, DSigDB

Evidence: kinase inhibitor profiling, Roche panel

Targets (1):
- HIPK2 (homeodomain interacting protein kinase 2): Ki 6.30957 nM
